Set: vcl
Species: Homo sapiens
Database: Harmonizome dataset GeneRIF Biological Term Annotations
Description: vinculin. Vinculin is a cytoskeletal protein associated with cell-cell and cell-matrix junctions, where it is thought to function as one of several interacting proteins involved in anchoring F-actin to the membrane. Defects in VCL are the cause of cardiomyopathy dilated type 1W. Dilated cardiomyopathy is a disorder characterized by ventricular dilation and impaired systolic function, resulting in congestive heart failure and arrhythmia. Multiple alternatively spliced transcript variants have been found for this gene, but the biological validity of some variants has not been determined. [provided by RefSeq, Jul 2008] (NCBI Entrez Gene Database, 7414)
Set type: biological term
Association: gene-biological term associations from literature-supported statements describing functions of genes
Measurement: association by literature curation

Genes (8):
CALD1 FGF12 VCL ALK ACTN1 AR GJA1 VAX1
